calmodulin binding
Macaca mulatta, Gene Ontology annotations

Binding to calmodulin, a calcium-binding protein with many roles, both in the calcium-bound and calcium-free states.

Identifier: GO:0005516
Parent terms: is a protein binding
Aspect: molecular function
Evidence codes: IBA biological aspect of ancestor; IEA electronic annotation; ISS sequence or structural similarity

Genes annotated directly (2):
- FAS (Fas cell surface death receptor): enables, ISS
- PPP3CB (protein phosphatase 3 catalytic subunit beta): enables, IBA; IEA; ISS

Genes annotated directly: enables, IEA (50):
- AKAP12 (A-kinase anchoring protein 12)
- AKAP5 (A-kinase anchoring protein 5)
- AKT1 (AKT serine/threonine kinase 1)
- ASPM (assembly factor for spindle microtubules)
- ATP2B4 (ATPase plasma membrane Ca2+ transporting 4)
- BASP1 (brain abundant membrane attached signal protein 1)
- CACNA1C (calcium voltage-gated channel subunit alpha1 C)
- CALD1 (caldesmon 1)
- CAMSAP1 (calmodulin regulated spectrin associated protein 1)
- CAMSAP2 (calmodulin regulated spectrin associated protein family member 2)
- CAMSAP3 (calmodulin regulated spectrin associated protein family member 3)
- CDK5RAP2 (CDK5 regulatory subunit associated protein 2)
- CFAP221 (cilia and flagella associated protein 221)
- DAPK1 (death associated protein kinase 1)
- DAPK2 (death associated protein kinase 2)
- EEF2K (eukaryotic elongation factor 2 kinase)
- FKBP8 (FKBP prolyl isomerase 8)
- IQCB1 (IQ motif containing B1)
- KCNQ1 (potassium voltage-gated channel subfamily Q member 1)
- KCNQ3 (potassium voltage-gated channel subfamily Q member 3)
- MAP6 (microtubule associated protein 6)
- MAP6D1 (MAP6 domain containing 1)
- MARCKS (myristoylated alanine rich protein kinase C substrate)
- MARCKSL1 (MARCKS like 1)
- MBP (myelin basic protein)
- MYO1E (myosin IE)
- MYO3A (myosin IIIA)
- MYO7A (myosin VIIA)
- NGFR (nerve growth factor receptor)
- NOS1 (nitric oxide synthase 1)
- NOS2 (nitric oxide synthase 2)
- NOS3 (nitric oxide synthase 3)
- NRGN (neurogranin)
- PHKA1 (phosphorylase kinase regulatory subunit alpha 1)
- PHKA2 (phosphorylase kinase regulatory subunit alpha 2)
- PHKB (phosphorylase kinase regulatory subunit beta)
- PHKG1 (phosphorylase kinase catalytic subunit gamma 1)
- PHKG2 (phosphorylase kinase catalytic subunit gamma 2)
- PPP3CA (protein phosphatase 3 catalytic subunit alpha)
- RYR2 (ryanodine receptor 2)
- SCN2A (sodium voltage-gated channel alpha subunit 2)
- SCN5A (sodium voltage-gated channel alpha subunit 5)
- SLC24A4 (solute carrier family 24 member 4)
- SLC8A1 (solute carrier family 8 member A1)
- SMTNL1 (smoothelin like 1)
- SPHK1 (sphingosine kinase 1)
- TRPV4 (transient receptor potential cation channel subfamily V member 4)
- TRPV6 (transient receptor potential cation channel subfamily V member 6)
- TTN (titin)
- UBR4 (ubiquitin protein ligase E3 component n-recognin 4)

Genes annotated directly: enables, IBA; IEA (10):
KCNN4, GAP43, ENKUR, PLCB3, IQCF1, KCNN2, PCP4, PLCB1, IQGAP3, RIT2

Genes annotated directly: enables, IBA (18):
- CAMK1 (calcium/calmodulin dependent protein kinase I)
- CAMK1D (calcium/calmodulin dependent protein kinase ID)
- CAMK1G (calcium/calmodulin dependent protein kinase IG)
- CAMK4 (calcium/calmodulin dependent protein kinase IV)
- CAMKK2 (calcium/calmodulin dependent protein kinase kinase 2)
- CAMKV (CaM kinase like vesicle associated)
- MAPKAPK2 (MAPK activated protein kinase 2)
- MAPKAPK3 (MAPK activated protein kinase 3)
- MAPKAPK5 (MAPK activated protein kinase 5)
- MKNK1 (MAPK interacting serine/threonine kinase 1)
- MKNK2 (MAPK interacting serine/threonine kinase 2)
- PNCK (pregnancy up-regulated nonubiquitous CaM kinase)
- PPP3CC (protein phosphatase 3 catalytic subunit gamma)
- RIT1 (Ras like without CAAX 1)
- SPA17 (sperm autoantigenic protein 17)
- UNC13A (unc-13 homolog A)
- UNC13B (unc-13 homolog B)
- UNC13C (unc-13 homolog C)

Genes annotated directly: enables, IEA; IBA (8):
CAMK2B, CAMK2D, CAMK2G, KCNN1, IQGAP2, IQGAP1, KCNN3, CAMK2A
